# AHR (aryl hydrocarbon receptor)

Organism: Homo sapiens
Source: TransmiR v3, literature

Activated microRNAs (6):
- hsa-mir-106b: feedback loop; PMID 24798859
- hsa-mir-132: MDA-MB-231;T47D, Luciferase reporter assay; breast cancer cells, Luciferase reporter assay; PMID 34782204, 38402910, 25617893, 26377202
- hsa-mir-212: MDA-MB-231;T47D, Luciferase reporter assay; breast cancer cells, Luciferase reporter assay; PMID 34782204, 38402910, 25617893, 26377202
- hsa-mir-25: feedback loop; PMID 24798859
- hsa-mir-29b-1: HepG2;NK cells, ChIP, Luciferase reporter assay; PMID 30158248
- hsa-mir-93: PMID 24798859
